OTOF
Homo sapiens, Harmonizome dataset Pathway Commons Protein-Protein Interactions

otoferlin. Mutations in this gene are a cause of neurosensory nonsyndromic recessive deafness, DFNB9. The short form of the encoded protein has 3 C2 domains, a single carboxy-terminal transmembrane domain found also in the C. elegans spermatogenesis factor FER-1 and human dysferlin, while the long form has 6 C2 domains. The homology suggests that this protein may be involved in vesicle membrane fusion. Several transcript variants encoding multiple isoforms have been found for this gene. [provided by RefSeq, Jul 2008] (NCBI Entrez Gene Database, 9381)

Link: http://www.ncbi.nlm.nih.gov/gene/9381
Set type: interacting protein
Association: protein-protein associations from low-throughput or high-throughput protein-protein interaction data
Measurement: association by data aggregation

Genes (1):
- STK39 (serine/threonine kinase 39)
